KDM4B (Homo sapiens): relations recorded in curated interaction databases

KDM4B interacts with AKT1 (BioGRID) [PMID 33706682]; AP3B1 (BioGRID) [PMID 33961781]; ARHGAP18 (BioGRID) [PMID 33961781]; ASH2L (BioGRID) [PMID 21502505]; BAG2 (IntAct/BioGRID) [PMID 24981860]; CCDC85C (IntAct/BioGRID) [PMID 28514442, 33961781]; CCT2 (IntAct/BioGRID) [PMID 24981860, 28514442, 33961781]; CCT3 (IntAct/BioGRID) [PMID 24981860, 28514442, 33961781]; CCT4 (IntAct/BioGRID) [PMID 24981860, 28514442, 33961781]; CCT5 (IntAct/BioGRID) [PMID 24981860, 28514442]; CCT6A (IntAct/BioGRID) [PMID 24981860, 28514442, 33961781]; CCT6B (IntAct/BioGRID) [PMID 28514442, 33961781]; CCT7 (IntAct/BioGRID) [PMID 24981860, 28514442, 33961781]; CCT8 (IntAct/BioGRID) [PMID 24981860, 28514442]; CHORDC1 (IntAct/BioGRID) [PMID 26496610]; COIL (BioGRID) [PMID 34079125]; DDX3X (BioGRID) [PMID 26344197]; ESR1 (BioGRID) [PMID 21502505, 30418174]; ESR2 (BioGRID) [PMID 29509190]; FBXO22 (BioGRID) [PMID 30418174, 33706682]; FGFR1OP2 (BioGRID) [PMID 33961781]; FKBP5 (BioGRID) [PMID 35271311]; H2BC10 (IntAct/BioGRID) [PMID 25281560]; H2BC4 (IntAct/BioGRID) [PMID 25281560]; H2BC6 (IntAct/BioGRID) [PMID 25281560].
KDM4B interacts with H2BC7 (IntAct/BioGRID) [PMID 25281560]; H2BC8 (IntAct/BioGRID) [PMID 25281560]; H3-3A (BioGRID) [PMID 36089195]; H3-3B (BioGRID) [PMID 36089195]; H3-5 (IntAct/BioGRID) [PMID 23455924]; H3C1 (BioGRID) [PMID 36089195]; H3C10 (BioGRID) [PMID 36089195]; H3C11 (BioGRID) [PMID 36089195]; H3C12 (BioGRID) [PMID 36089195]; H3C13 (IntAct) [PMID 23219879]; H3C14 (IntAct) [PMID 23219879]; H3C15 (IntAct) [PMID 23219879]; H3C2 (BioGRID) [PMID 36089195]; H3C3 (BioGRID) [PMID 36089195]; H3C4 (BioGRID) [PMID 36089195]; H3C6 (BioGRID) [PMID 36089195]; H3C7 (BioGRID) [PMID 36089195]; H3C8 (BioGRID) [PMID 36089195]; H4C1 (IntAct) [PMID 22373579]; H4C11 (IntAct) [PMID 22373579]; H4C12 (IntAct) [PMID 22373579]; H4C13 (IntAct) [PMID 22373579]; H4C14 (IntAct) [PMID 22373579]; H4C15 (IntAct) [PMID 22373579]; H4C16 (IntAct) [PMID 22373579].
KDM4B interacts with H4C2 (IntAct) [PMID 22373579]; H4C3 (IntAct) [PMID 22373579]; H4C4 (IntAct) [PMID 22373579]; H4C5 (IntAct) [PMID 22373579]; H4C6 (IntAct) [PMID 22373579]; H4C8 (IntAct) [PMID 22373579]; H4C9 (IntAct) [PMID 22373579]; HNRNPL (BioGRID) [PMID 28611215]; HNRNPU (BioGRID) [PMID 21502505]; HSP90B1 (BioGRID) [PMID 23589305]; HSPA14 (BioGRID) [PMID 33961781]; HSPA4 (BioGRID) [PMID 21502505]; KDM4A (IntAct/BioGRID) [PMID 28514442, 33961781]; KMT2C (BioGRID) [PMID 21502505]; KMT2D (BioGRID) [PMID 21502505]; MED10 (IntAct) [PMID 16169070]; NCOR1 (BioGRID) [PMID 33706682]; PARP14 (BioGRID) [PMID 33961781]; PHKA2 (BioGRID) [PMID 23589305]; PKN2 (BioGRID) [PMID 33961781]; PLCB3 (BioGRID) [PMID 33961781]; PRKN (BioGRID) [PMID 35509820]; PUS7 (BioGRID) [PMID 33961781]; RBBP5 (BioGRID) [PMID 21502505]; RTF2 (BioGRID) [PMID 33961781].
KDM4B interacts with SF1 (IntAct) [PMID 26420826]; SMU1 (BioGRID) [PMID 22939629]; SNU13 (BioGRID) [PMID 26344197]; SPDYE4 (IntAct) [PMID 35016035]; STUB1 (IntAct/BioGRID) [PMID 24981860]; TCP1 (IntAct/BioGRID) [PMID 28514442, 33961781]; TRAF6 (BioGRID) [PMID 31931846]; TRIM25 (BioGRID) [PMID 29117863]; TRIP10 (BioGRID) [PMID 33961781]; UHRF1 (BioGRID) [PMID 33961781]; UHRF2 (BioGRID) [PMID 27114453]; VIRMA (BioGRID) [PMID 29507755]; WDR5 (BioGRID) [PMID 21502505]; WRNIP1 (IntAct/BioGRID) [PMID 24981860]; ZNF414 (IntAct/BioGRID) [PMID 26186194, 28514442, 33961781].